Organism: Mus musculus
Source: PathWhiz, Enrichment Map gene sets
Note: members projected from human orthologs

Genes (36):
Rack1 Rpl11 Rpl13a Rpl17 Rpl18 Rpl18a Rpl19 Rpl22 Rpl23 Rpl24 Rpl26 Rpl32 Rpl37 Rpl39 Rpl4 Rpl7 Rplp1 Rplp2 Rps10 Rps11 Rps14 Rps15a Rps16 Rps18 Rps19
Rps21 Rps25 Rps26 Rps27 Rps3 Rps4x Rps5 Rps7 Rps9 Rpsa Yars1

Pathway: Protein Synthesis: Tyrosine
Identifier: PW120527
